abnormal female meiosis
Mus musculus, Mouse Genome Informatics, Mammalian Phenotype annotations of single-gene genotypes

anomaly in the process of nuclear division that results in ova with one half the normal chromosome number of the original cell

Identifier: MP:0005168
Parent terms: is a abnormal meiosis; is a abnormal oogenesis
Child terms with annotated genes: parthenogenesis (3); abnormal female meiosis I arrest (13); abnormal polar body extrusion (9); abnormal spindle assembly in female meiosis (6)

Genes whose perturbation gives this phenotype (79):
- Npr2 (natriuretic peptide receptor 2): Npr2<cn-2J>/Npr2<cn-2J> PMID:20947764
- Rad21 (RAD21 cohesin complex component): Rad21<tm1.1Kktk>/Rad21<tm1.1Kktk> PMID:20971813
- Terb2 (telomere repeat binding bouquet formation protein 2): Terb2<em1Leim>/Terb2<em1Leim> PMID:30718482; Terb2<em2Leim>/Terb2<em2Leim> PMID:30718482
- Atr (ataxia telangiectasia and Rad3 related): Atr<tm1Ofc>/Atr<tm1Ofc> PMID:31489491
- Spdya (speedy/RINGO cell cycle regulator family, member A): Spdya<tm1.1Klad>/Spdya<tm1.1Klad> PMID:28031483
- mei11b: mei11b/mei11b PMID:12855593
- Dmc1 (DNA meiotic recombinase 1): Dmc1<tm1Jcs>/Dmc1<tm1Jcs> PMID:9660953; Dmc1<Mei11>/Dmc1<+> PMID:17425408
- Spata22 (spermatogenesis associated 22): Spata22<repro42>/Spata22<repro42> PMID:22011390; Spata22<tm1a(KOMP)Wtsi>/Spata22<tm1a(KOMP)Wtsi> PMID:28297563
- Ccnb1ip1 (cyclin B1 interacting protein 1): Ccnb1ip1<mei4>/Ccnb1ip1<mei4> PMID:17784788
- Akap1 (A kinase anchor protein 1): Akap1<tm1Gsm>/Akap1<tm1Gsm> PMID:16461287
- Gja4 (gap junction protein, alpha 4): Gja4<tm1Paul>/Gja4<tm1Paul> PMID:9020357
- Om (ovum mutant): Om/Om<+> PMID:15744049
- Rad21l (RAD21-like (S. pombe)): Rad21l<tm1Amp>/Rad21l<tm1Amp> PMID:21743440; Rad21l<tm1Yow>/Rad21l<tm1Yow> PMID:24589552
- Ubb (ubiquitin B): Ubb<tm1Rrk>/Ubb<tm1Rrk> PMID:18070917
- Spo11 (SPO11 initiator of meiotic double stranded breaks): Spo11<tm1Rdco>/Spo11<tm1Rdco> PMID:11106738; Spo11<tm1Mjn>/Spo11<tm1Mjn> PMID:11106739; Spo11<tm1Mjn>/Spo11<tm1Mjn> PMID:21478856; 2 more
- Figla (folliculogenesis specific basic helix-loop-helix): Figla<tm1Dean>/Figla<tm1Dean> PMID:32086523
- Rec114 (REC114 meiotic recombination protein): Rec114<tm1(KOMP)Wtsi>/Rec114<tm1(KOMP)Wtsi> PMID:30569039
- Rec8 (REC8 meiotic recombination protein): Rec8<tm1Mjm>/Rec8<tm1Mjm> PMID:15935783; Rec8<tm1.1Kktk>/Rec8<tm1.1Kktk> PMID:20971813
- Sycp3 (synaptonemal complex protein 3): Sycp3<tm1Hoog>/Sycp3<tm1Hoog> PMID:12004129
- Nos3 (nitric oxide synthase 3, endothelial cell): Nos3<tm1Plh>/Nos3<tm1Plh> PMID:9607805
- Mlh3 (mutL homolog 3): Mlh3<tm1Lpkn>/Mlh3<tm1Lpkn> PMID:12091911
- Zar1 (zygote arrest 1): Zar1<em1Hyfn>/Zar1<em1Hyfn> PMID:31598710
- Meikin (meiotic kinetochore factor): Meikin<tm1Yow>/Meikin<tm1Yow> PMID:25533956
- Gpr3 (G-protein coupled receptor 3): Gpr3<tm1Cled>/Gpr3<tm1Cled> PMID:15956199
- Cdc20 (cell division cycle 20): Cdc20<Gt(XE368)Byg>/Cdc20<tm1Jvd> PMID:20941357
- Ccnb3 (cyclin B3): Ccnb3<em1Sky>/Ccnb3<em1Sky> PMID:30723090
- Zcwpw1 (zinc finger, CW type with PWWP domain 1): Zcwpw1<em1Kliu>/Zcwpw1<em1Kliu> PMID:31453335
- Smc1b (structural maintenance of chromosomes 1B): Smc1b<tm1Jess>/Smc1b<tm1Jess> PMID:15146193
- Nppc (natriuretic peptide type C): Nppc<lbab>/Nppc<lbab> PMID:20947764
- Lfng (LFNG O-fucosylpeptide 3-beta-N-acetylglucosaminyltransferase): Lfng<tm1Rjo>/Lfng<tm1Rjo> PMID:15659488
- Syce2 (synaptonemal complex central element protein 2): Syce2<Gt(FHCRC-GT-S8-7E1)Sor>/Syce2<Gt(FHCRC-GT-S8-7E1)Sor> PMID:17339376
- Zcchc8 (zinc finger, CCHC domain containing 8): Zcchc8<em1Sgao>/Zcchc8<em1Sgao> PMID:31747613
- Sycp2 (synaptonemal complex protein 2): Sycp2<tm1Jw>/Sycp2<tm1Jw> PMID:16717126
- Tent5b (terminal nucleotidyltransferase 5B): Tent5b<em3Adki>/Tent5b<em3Adki> PMID:38909026; Tent5b<em3Adki>/Tent5b<+> PMID:38909026
- Cdc25b (cell division cycle 25B): Cdc25b<tm1Pjd>/Cdc25b<tm1Pjd> PMID:11912493
- Syce3 (synaptonemal complex central element protein 3): Syce3<tm1Rben>/Syce3<tm1Rben> PMID:21637789
- Mei1 (meiotic double-stranded break formation protein 1): Mei1<m1Jcs>/Mei1<m1Jcs> PMID:10700192
- Rspo1 (R-spondin 1): Rspo1<tm1Mcch>/Rspo1<tm1Mcch> PMID:18250098
- Tex12 (testis expressed 12): Tex12<tm1Hoog>/Tex12<tm1Hoog> PMID:18611960
- Hsf2bp (heat shock transcription factor 2 binding protein): Hsf2bp<em1Amp>/Hsf2bp<em1Amp> PMID:32845237
- Cks2 (CDC28 protein kinase regulatory subunit 2): Cks2<tm1Sir>/Cks2<tm1Sir> PMID:12714746
- Msh5 (mutS homolog 5): Msh5<tm1Rak>/Msh5<tm1Rak> PMID:9916805; Msh5<tm1Htr>/Msh5<tm1Htr> PMID:10072381
- Ythdc2 (YTH domain containing 2): Ythdc2<em1Chhe>/Ythdc2<em1Chhe> PMID:28809393; Ythdc2<em1Embrp>/Ythdc2<em1Embrp> PMID:29033321; Ythdc2<em2Embrp>/Ythdc2<em2Embrp> PMID:29033321
- Ankrd31 (ankyrin repeat domain 31): Ankrd31<em1Atot>/Ankrd31<em1Atot> PMID:31000436
- Tet1 (tet methylcytosine dioxygenase 1): Tet1<Gt(RRG140)Byg>/Tet1<Gt(RRG140)Byg> PMID:23151479
- Atm (ataxia telangiectasia mutated): Atm<tm1Bal>/Atm<tm1Bal> PMID:8843194
- Cpeb1 (cytoplasmic polyadenylation element binding protein 1): Cpeb1<tm1Rcht>/Cpeb1<tm1Rcht> PMID:11702780
- Zc3hc1 (zinc finger, C3HC type 1): Zc3hc1<tm1.2Jduy>/Zc3hc1<tm1.2Jduy> PMID:22696294
- Scarb1 (scavenger receptor class B, member 1): Scarb1<tm1Kri>/Scarb1<tm1Kri> PMID:25368174
- Zar1l (zygote arrest 1-like): Zar1l<em1Hyfn>/Zar1l<em1Hyfn> PMID:31598710
- Meiosin (meiosis initiator): Meiosin<em1Keish>/Meiosin<em1Keish> PMID:32032549
- Prdm9 (PR domain containing 9): Prdm9<tm1Ymat>/Prdm9<tm1Ymat> PMID:16292313; Prdm9<em2Kpgn>/Prdm9<em2Kpgn> PMID:33097538; Prdm9<tm1Ymat>/Prdm9<tm1Ymat> PMID:33097538
- Mlh1 (mutL homolog 1): Mlh1<tm1Rak>/Mlh1<tm1Rak> PMID:8674118
- Cenpv (centromere protein V): Cenpv<tm1d(EUCOMM)Hmgu>/Cenpv<tm1d(EUCOMM)Hmgu> PMID:34764261
- Lmna (lamin A): Lmna<tm1Rben>/Lmna<tm1Rben> PMID:23382700
- Mos (Mos proto-oncogene, serine/threonine kinase): Mos<tm1Ev>/Mos<tm1Ev> PMID:8015609; Mos<tm1Sia>/Mos<tm1Sia> PMID:8015610; Mos<tm1Gvw>/Mos<tm1Gvw> PMID:8692939
- Patl2 (protein associated with topoisomerase II homolog 2 (yeast)): Patl2<tm1b(EUCOMM)Hmgu>/Patl2<tm1b(EUCOMM)Hmgu> PMID:29661911
- Hormad1 (HORMA domain containing 1): Hormad1<tm1Atot>/Hormad1<tm1Atot> PMID:21478856; Hormad1<tm1.2Atot>/Hormad1<tm1.2Atot> PMID:21478856; Hormad1<tm1Kura>/Hormad1<tm1Kura> PMID:22530760
- Brwd1 (bromodomain and WD repeat domain containing 1): Brwd1<repro5>/Brwd1<repro5> PMID:18353305; Brwd1<Gt(AW0417)Wtsi>/Brwd1<Gt(AW0417)Wtsi> PMID:18353305
- Nemp1 (nuclear envelope integral membrane protein 1): Nemp1<em1Hmc>/Nemp1<em1Hmc> PMID:32923640
- Dicer1 (dicer 1, ribonuclease type III): Dicer1<em1Psv>/Dicer1<em1Psv> PMID:24209619; Dicer1<em2Psv>/Dicer1<em2Psv> PMID:24209619; Dicer1<em3Psv>/Dicer1<em3Psv> PMID:24209619
- Cntd1 (cyclin N-terminal domain containing 1): Cntd1<tm1e.1(KOMP)Wtsi>/Cntd1<tm1e.1(KOMP)Wtsi> PMID:24891606
- Sun1 (Sad1 and UNC84 domain containing 1): Sun1<tm1Mhan>/Sun1<tm1Mhan> PMID:17543860
- Rad51c (RAD51 paralog C): Rad51c<tm1Sks>/Rad51c<tm1.1Sks> PMID:17312021
- Msh4 (mutS homolog 4): Msh4<tm1Wed>/Msh4<tm1Wed> PMID:10809667
- Pde3a (phosphodiesterase 3A, cGMP inhibited): Pde3a<tm1Vman>/Pde3a<tm1Vman> PMID:15254586
- Stra8 (stimulated by retinoic acid gene 8): Stra8<tm1Dcp>/Stra8<tm1Dcp> PMID:16461896; Stra8<tm1Ysa>/Stra8<tm1Ysa> PMID:24183939
- Hsf1 (heat shock factor 1): Hsf1<tm1Ijb>/Hsf1<tm1Ijb> PMID:21690297
- Ube2s (ubiquitin-conjugating enzyme E2S): Ube2s<tm1.1Smoc>/Ube2s<tm1.1Smoc> PMID:38546043
- Terb1 (telomere repeat binding bouquet formation protein 1): Terb1<tm1a(KOMP)Mbp>/Terb1<tm1a(KOMP)Mbp> PMID:24413433
- Morc2b (microrchidia 2B): Morc2b<tm1Jw>/Morc2b<tm1Jw> PMID:29329290
- Lsm14b (LSM family member 14B): Lsm14b<tm1a(KOMP)Mbp>/Lsm14b<tm1a(KOMP)Mbp> PMID:37083226
- Hormad2 (HORMA domain containing 2): Hormad2<tm1.2Atot>/Hormad2<tm1.2Atot> PMID:22549958; Hormad2<tm1Kura>/Hormad2<tm1Kura> PMID:23039116
- Fmr1 (fragile X messenger ribonucleoprotein 1): Fmr1<tm1Usdn>/Fmr1<tm1Usdn> PMID:22470123
- Trip13 (thyroid hormone receptor interactor 13): Trip13<Gt(RRB047)Byg>/Trip13<Gt(RRB047)Byg> PMID:17696610; Trip13<Gt(CH0621)Wtsi>/Trip13<Gt(CH0621)Wtsi> PMID:20711356
- Sgo2a (shugoshin 2A): Sgo2a<Gt(D025B05)Wrst>/Sgo2a<Gt(D025B05)Wrst> PMID:18765791
- Fbxo43 (F-box protein 43): Fbxo43<tm1.2Kald>/Fbxo43<tm1.2Kald> PMID:28723571
- Vrk1 (vaccinia related kinase 1): Vrk1<Gt(RRR178)Byg>/Vrk1<Gt(RRR178)Byg> PMID:21277975
- Terc (telomerase RNA component): Terc<tm1Rdp>/Terc<tm1Rdp> PMID:15084742

Further genes annotated to more specific terms (9):
1700028K03Rik, Cdc23, Clspn, Fmn2, Marf1, Meioc, Pabpc1l, Spin1, Trp73
